# Intracellular canaliculus

Organism: Homo sapiens
Source: Enrichr library Jensen COMPARTMENTS
Set type: proteins located in a subcellular compartment
Resource: http://compartments.jensenlab.org/

Genes (27):
- GRP (gastrin releasing peptide)
- GAST (gastrin)
- CTSE (cathepsin E)
- ATP12A (ATPase H+/K+ transporting non-gastric alpha2 subunit)
- PLAU (plasminogen activator, urokinase)
- ARF6 (ARF GTPase 6)
- PLAT (plasminogen activator, tissue type)
- CDC42 (cell division cycle 42)
- HSPD1 (heat shock protein family D (Hsp60) member 1)
- ITIH4 (inter-alpha-trypsin inhibitor heavy chain 4)
- DBH (dopamine beta-hydroxylase)
- MGAT4C (MGAT4 family member C)
- CBLIF (cobalamin binding intrinsic factor)
- L1CAM (L1 cell adhesion molecule)
- UCHL1 (ubiquitin C-terminal hydrolase L1)
- EZR (ezrin)
- NONO (non-POU domain containing octamer binding)
- ADCYAP1 (adenylate cyclase activating polypeptide 1)
- HGS (hepatocyte growth factor-regulated tyrosine kinase substrate)
- FOXL1 (forkhead box L1)
- MFGE8 (milk fat globule EGF and factor V/VIII domain containing)
- MCOLN1 (mucolipin TRP cation channel 1)
- DBN1 (drebrin 1)
- ATP4A (ATPase H+/K+ transporting subunit alpha)
- KRT8 (keratin 8)
- IQGAP2 (IQ motif containing GTPase activating protein 2)
- ACHE (acetylcholinesterase (Yt blood group))
